fatty acid oxidation (GO:0019395)
Caenorhabditis elegans, WormEnrichr library GO Biological Process AutoRIF Predicted zscore

Set type: genes predicted for the term from their co-expression with genes already linked to it

Genes (200):
ptr-8, dnbp-1, T02C5.1, F41C3.2, mef-2, C49A9.6, unc-53, dapk-1, hpo-34, egl-8, adt-2, ace-2, Y71G10AR.4, R11F4.1, rig-6, ZK121.2, nep-2, lpin-1, pgp-3, pat-12, hacl-1, trak-1, swt-1, sma-10, slc-5A12,
ges-1, tmem-135, str-176, tep-1, cah-3, tub-2, nhr-5, ZK470.2, tps-2, ampd-1, ets-4, akap-1, rskn-2, bar-1, pmp-4, nhr-88, pes-7, ceh-18, tpa-1, zipt-2.1, math-3, glt-1, pgp-11, K02D10.1, nhr-130,
H10D12.2, C27H5.2, pbo-4, azin-1, ptr-13, unc-49, kin-1, wdr-62, pde-4, K07E3.4, nhr-45, itr-1, lim-9, mop-25.1, ncs-2, nkb-3, pmp-2, F40A3.1, srr-4, cpna-1, F55H12.3, egl-44, dlk-1, par-1, tbc-14,
ZC190.4, Y70G10A.3, ifbp-1, Y43C5A.2, gcy-28, prk-1, K03A11.5, ptr-24, alh-3, gpd-3, gei-1, nkb-1, lonp-2, acs-5, pcp-1, Y43E12A.2, pkg-2, mfsc-1, ptr-21, hir-1, rege-1, ipla-7, ifo-1, ndnf-1, mth-1,
C34F6.10, ncx-2, snf-3, C26D10.6, gpd-2, C44H9.5, lin-18, clh-1, prx-13, math-26, camt-1, oac-46, kcc-2, hmit-1.3, dhs-28, klf-1, K02F3.2, T01E8.1, maph-1.1, F47G3.1, nrfl-1, F42G2.2, acds-10, pmt-1, kola-5,
egl-4, C14A4.12, klp-4, acy-4, tax-6, gba-1, cyp-33C7, catp-7, ncr-1, R07E3.1, adah-1, plc-1, F32B5.6, acs-14, ctl-2, igeg-1, nhx-4, abt-4, kin-2, mrp-1, hif-1, unk-1, acl-7, ZK1290.13, mxl-3,
crim-1, mak-1, pde-6, Y54F10AM.8, T19D12.6, gcp-2.1, cest-26, ipgm-1, dct-6, ifb-2, vhp-1, F46H5.7, gob-1, pxl-1, F26A3.4, gon-2, acs-17, vha-6, T21C9.6, scav-1, hpd-1, tps-1, fard-1, nhr-27, acy-3,
dec-7, fshr-1, T19D12.2, kola-2, plc-2, B0303.11, ppm-2, nhr-14, smp-2, F28C1.3, F46G10.2, ceeh-2, M04C3.1, lfe-2, pod-2, Y47G6A.5, zmp-4, hda-4, saeg-1, fbl-1, acs-22, drh-2, cpz-2, itx-1, gtl-1
